GO0015696 ammonium transport
Rattus norvegicus, miEAA, miRWalk GO mature

microRNAs (1):
- rno-miR-92a-3p
